# PMC2869521__F3

Organism: Homo sapiens
Source: Harmonizome dataset PFOCR Pathway Figure Associations 2023
Set type: pathway

Constitutive NFKB pathway activation in multiple myeloma (Pathway Figure Optical Character Recognition, )

Genes (7):
- RELB (RELB proto-oncogene, NF-kB subunit)
- TRAF2 (TNF receptor associated factor 2)
- TRAF3 (TNF receptor associated factor 3)
- CYLD (CYLD lysine 63 deubiquitinase)
- CD40 (CD40 molecule)
- LTBR (lymphotoxin beta receptor)
- IK (IK cytokine)

Study: PMC2869521
Link: https://pfocr.wikipathways.org/figures/PMC2869521__F3.html
